GO term: mRNA cap binding
Species: Gallus gallus
Database: Gene Ontology annotations
Description: Binding to a 7-methylguanosine (m7G) group or derivative located at the 5' end of an mRNA molecule.
Identifier: GO:0098808
Parent terms: is a RNA cap binding; is a mRNA binding
Aspect: molecular function
Evidence codes: IEA electronic annotation

Genes annotated directly (3):
- AGO2 (argonaute 2, RISC catalytic component): enables, IEA
- EIF4E2 (eukaryotic translation initiation factor 4E family member 2): enables, IEA
- EIF3D (eukaryotic translation initiation factor 3 subunit D): enables, IEA
